PspF iModulon
Escherichia coli K-12 MG1655, iModulonDB, dataset precise815

Regulator: RpoN and IHF and PspF
Category: Phage Shock
Overlap with the known regulon: precision 83%, recall 83%
Method: independent component analysis of an RNA expression compendium
Expression variance explained: 0.44%

Member genes:
- pspA (b1304): phage shock protein A [Transcription]
- pspB (b1305): phage shock protein B [Function unknown]
- pspC (b1306): phage shock protein C [Transcription]
- pspD (b1307): phage shock protein D [Function unknown]
- spy (b1743): ATP-independent periplasmic chaperone [Cell motility]
- pspG (b4050): phage shock protein G [Function unknown]
